GO term: neuron fate commitment
Species: Mus musculus
Database: Gene Ontology annotations
Description: The process in which the developmental fate of a cell becomes restricted such that it will develop into a neuron.
Identifier: GO:0048663
Synonyms: neuron lineage restriction; neuronal lineage restriction
Parent terms: is a cell fate commitment; part of neuron differentiation
Child terms with annotated genes: noradrenergic neuron fate commitment (1); forebrain neuron fate commitment (9); cerebral cortex GABAergic interneuron fate commitment (2); photoreceptor cell fate commitment (3); neuron fate determination (9); neuron fate specification (36); inner ear receptor cell fate commitment (5); subpallium neuron fate commitment (2); ventral spinal cord interneuron fate commitment (9)
Aspect: biological process
Evidence codes: IBA biological aspect of ancestor; IDA direct assay; IEA electronic annotation; IGI genetic interaction; IMP mutant phenotype

Genes annotated directly (39):
- Ascl1 (achaete-scute family bHLH transcription factor 1): acts upstream of or within, IMP (results in commitment to sensory neuron) PMID:12629181; IGI with Foxn4 (results in commitment to interneuron) PMID:16020526; IMP (results in commitment to interneuron) PMID:16715081; IMP (results in commitment to neuron) PMID:19191219 | involved in, IDA PMID:24243019
- Atoh1 (atonal bHLH transcription factor 1): involved in, IBA
- Atoh7 (atonal bHLH transcription factor 7): involved in, IBA
- Bmp4 (bone morphogenetic protein 4): acts upstream of or within, IDA (results in commitment to peripheral nervous system neuron) PMID:17698011; IMP (results in commitment to peripheral nervous system neuron) PMID:17698011
- Chrd (chordin): involved in, IDA PMID:11969257
- Epop (elongin BC and polycomb repressive complex 2 associated protein): acts upstream of or within, IDA PMID:23180766; IMP PMID:23180766 | involved in, IBA
- Foxn4 (forkhead box N4): acts upstream of or within, IGI with Ascl1 (results in commitment to interneuron) PMID:16020526
- Gata2 (GATA binding protein 2): acts upstream of or within, IMP (results in commitment to GABAergic neuron) PMID:19088086; IMP (results in commitment to serotonergic neuron) PMID:19088086
- Gbx1 (gastrulation brain homeobox 1): acts upstream of or within, IMP (occurs in spinal cord dorsal horn; results in commitment to GABAergic interneuron) PMID:24010020
- Gli3 (GLI-Kruppel family member GLI3): acts upstream of or within, IMP (results in commitment to Cajal-Retzius cell) PMID:16168404
- Gsx1 (GS homeobox 1): acts upstream of or within, IGI with Gsx2 (results in commitment to inhibitory interneuron) PMID:16715081 | involved in, IEA
- Gsx2 (GS homeobox 2): acts upstream of or within, IGI with Gsx1 (results in commitment to inhibitory interneuron) PMID:16715081 | involved in, IEA
- Id2 (inhibitor of DNA binding 2): acts upstream of, IMP PMID:17681138
- Ihh (Indian hedgehog): involved in, IEA
- Isl1 (ISL1 transcription factor, LIM/homeodomain): acts upstream of or within, IGI with Isl2 (results in commitment to motor neuron) PMID:14766174
- Isl2 (insulin related protein 2 (islet 2)): acts upstream of or within, IGI with Isl1 (results in commitment to motor neuron) PMID:14766174; IMP (results in commitment to motor neuron) PMID:14766174
- Lbx1 (ladybird homeobox 1): acts upstream of or within, IMP (results in commitment to neuron) PMID:12062039
- Myt1l (myelin transcription factor 1-like): involved in, IDA PMID:24243019; IDA PMID:28379941
- Nkx2-1 (NK2 homeobox 1): acts upstream of or within, IMP (results in commitment to interneuron) PMID:18786356; IMP PMID:20181579
- Notch1 (notch 1): acts upstream of or within, IGI with Notch3 (results in commitment to CNS neuron (sensu Vertebrata)) PMID:16120638
- Notch3 (notch 3): acts upstream of or within, IGI with Notch1 (results in commitment to CNS neuron (sensu Vertebrata)) PMID:16120638 | involved in, IEA
- Nrg1 (neuregulin 1): acts upstream of or within, IMP PMID:11425901
- Olig1 (oligodendrocyte transcription factor 1): acts upstream of or within, IMP PMID:11955448 | involved in, IEA
- Olig2 (oligodendrocyte transcription factor 2): acts upstream of or within, IMP PMID:11955448 | involved in, IEA
- Olig3 (oligodendrocyte transcription factor 3): involved in, IEA
- Otx2 (orthodenticle homeobox 2): acts upstream of or within, IMP (results in commitment to dopaminergic neuron) PMID:16339193; IMP (occurs in ganglionic eminence) PMID:26166575
- Pax3 (paired box 3): acts upstream of or within, IGI with Pax7 (results in commitment to interneuron) PMID:9858722 | involved in, IEA
- Pax7 (paired box 7): acts upstream of or within, IGI with Pax3 (results in commitment to interneuron) PMID:9858722 | involved in, IEA
- Pou3f2 (POU domain, class 3, transcription factor 2): involved in, IDA PMID:24243019
- Ptf1a (pancreas specific transcription factor, 1a): acts upstream of or within, IDA (results in commitment to GABAergic neuron) PMID:16039563
- Runx1 (runt related transcription factor 1): acts upstream of or within, IMP (results in commitment to mechanoreceptor cell) PMID:25834056
- Shh (sonic hedgehog signaling molecule): acts upstream of or within, IMP (results in commitment to interneuron) PMID:16221724 | involved in, IEA
- Smad4 (SMAD family member 4): acts upstream of or within, IMP (results in commitment to peripheral nervous system neuron) PMID:17698011
- Sox2 (SRY (sex determining region Y)-box 2): acts upstream of or within, IMP (results in commitment to neuronal receptor cell) PMID:17015430
- Tgfb2 (transforming growth factor, beta 2): acts upstream of or within, IDA (results in commitment to neuron) PMID:15744664
- Tgfbr1 (transforming growth factor, beta receptor I): acts upstream of or within, IMP (results in commitment to neuron) PMID:15744664
- Tunar (Tcl1 upstream neural differentiation associated RNA): acts upstream of or within, IMP PMID:24530304
- Wnt1 (WNT family member 1): acts upstream of or within, IMP (results in commitment to dopaminergic neuron) PMID:16339193
- Zfp521 (zinc finger protein 521): acts upstream of or within, IMP (results in commitment to mechanoreceptor cell) PMID:25834056

Further genes annotated to more specific terms (41):
- Prdm12 (PR domain containing 12)
- Foxa2 (forkhead box A2)
- Foxa1 (forkhead box A1)
- Foxg1 (forkhead box G1)
- Sox1 (SRY (sex determining region Y)-box 1)
- Ntrk3 (neurotrophic tyrosine kinase, receptor, type 3)
- Six1 (sine oculis-related homeobox 1)
- Lmo4 (LIM domain only 4)
- Dll4 (delta like canonical Notch ligand 4)
- Dmrta2 (doublesex and mab-3 related transcription factor like family A2)
- Hoxc10 (homeobox C10)
- Dlx2 (distal-less homeobox 2)
- Lhx6 (LIM homeobox protein 6)
- Dbx1 (developing brain homeobox 1)
- Prrx1 (paired related homeobox 1)
- Dmrt3 (doublesex and mab-3 related transcription factor 3)
- Nfia (nuclear factor I/A)
- Sertm2 (serine rich and transmembrane domain containing 2)
- Jag2 (jagged 2)
- Fev (FEV transcription factor, ETS family member)
- Tlx3 (T cell leukemia, homeobox 3)
- Rbpj (recombination signal binding protein for immunoglobulin kappa J region)
- Cdc42 (cell division cycle 42)
- Ehmt2 (euchromatic histone lysine N-methyltransferase 2)
- Tfap2c (transcription factor AP-2, gamma)
- Casz1 (castor zinc finger 1)
- Pou4f1 (POU domain, class 4, transcription factor 1)
- Fezf2 (Fez family zinc finger 2)
- Dlx1 (distal-less homeobox 1)
- Tbr1 (T-box brain transcription factor 1)
- Dll1 (delta like canonical Notch ligand 1)
- Nkx2-2 (NK2 homeobox 2)
- Bcl11b (B cell leukemia/lymphoma 11B)
- Pax6 (paired box 6)
- Lhx3 (LIM homeobox protein 3)
- Gli2 (GLI-Kruppel family member GLI2)
- Mnx1 (motor neuron and pancreas homeobox 1)
- Nfix (nuclear factor I/X)
- Hoxd10 (homeobox D10)
- Nfib (nuclear factor I/B)
- Eya1 (EYA transcriptional coactivator and phosphatase 1)
